Gene class: Midbody (subcellular location)
Species: Homo sapiens
Database: Human Protein Atlas

Genes (56):
- LYRM1 (LYR motif containing 1)
- NEFL (neurofilament light chain)
- VPS4A (vacuolar protein sorting 4 homolog A)
- SAFB (scaffold attachment factor B)
- CEACAM18 (CEA cell adhesion molecule 18)
- CYSRT1 (cysteine rich tail 1)
- CHMP1B (charged multivesicular body protein 1B)
- RCOR2 (REST corepressor 2)
- MERTK (MER proto-oncogene, tyrosine kinase)
- APC2 (APC regulator of Wnt signaling pathway 2)
- RTN4RL1 (reticulon 4 receptor like 1)
- KIF20B (kinesin family member 20B)
- DAZAP1 (DAZ associated protein 1)
- CENPC (centromere protein C)
- MBD5 (methyl-CpG binding domain protein 5)
- FAM50B (family with sequence similarity 50 member B)
- TMEM86B (transmembrane protein 86B)
- LBX2 (ladybird homeobox 2)
- PRC1 (protein regulator of cytokinesis 1)
- MAPK4 (mitogen-activated protein kinase 4)
- ANKRD54 (ankyrin repeat domain 54)
- KCNB2 (potassium voltage-gated channel subfamily B member 2)
- DEFA5 (defensin alpha 5)
- ST8SIA5 (ST8 alpha-N-acetyl-neuraminide alpha-2,8-sialyltransferase 5)
- TMEM125 (transmembrane protein 125)
- KIF2C (kinesin family member 2C)
- SHCBP1 (SHC binding and spindle associated 1)
- AURKB (aurora kinase B)
- CENPV (centromere protein V)
- KIF4A (kinesin family member 4A)
- ENSG00000256349
- ANLN (anillin, actin binding protein)
- CEP55 (centrosomal protein 55)
- KIF4B (kinesin family member 4B)
- PIK3CB (phosphatidylinositol-4,5-bisphosphate 3-kinase catalytic subunit beta)
- BCL3 (BCL3 transcription coactivator)
- DDX6 (DEAD-box helicase 6)
- SEPTIN7 (septin 7)
- ZNF214 (zinc finger protein 214)
- CHMP5 (charged multivesicular body protein 5)
- MRPS5 (mitochondrial ribosomal protein S5)
- ENSG00000260914
- KATNBL1 (katanin regulatory subunit B1 like 1)
- NEXMIF (neurite extension and migration factor)
- ADAMTS18 (ADAM metallopeptidase with thrombospondin type 1 motif 18)
- PCDHGB1 (protocadherin gamma subfamily B, 1)
- UBFD1 (ubiquitin family domain containing 1)
- MED9 (mediator complex subunit 9)
- DTNBP1 (dystrobrevin binding protein 1)
- INCENP (inner centromere protein)
- CPEB3 (cytoplasmic polyadenylation element binding protein 3)
- DLGAP3 (DLG associated protein 3)
- ADAMTS19 (ADAM metallopeptidase with thrombospondin type 1 motif 19)
- NAT10 (N-acetyltransferase 10)
- PRR16 (proline rich 16)
- BBS1 (Bardet-Biedl syndrome 1)
